GO term: B cell affinity maturation
Species: Bos taurus
Database: Gene Ontology annotations
Description: The process in which B cells produce antibodies with increased antigen affinity. This is accomplished by somatic hypermutation and selection for B cells which produce higher affinity antibodies to antigen.
Identifier: GO:0002344
Synonyms: B lymphocyte affinity maturation; B-cell affinity maturation; B-lymphocyte affinity maturation
Parent terms: is a peripheral B cell selection; part of immunoglobulin production involved in immunoglobulin-mediated immune response
Aspect: biological process
Evidence codes: IEA electronic annotation

Genes annotated directly (1):
- TRAF3IP2 (TRAF3 interacting protein 2): involved in, IEA
